17210682-Table2c
Homo sapiens, Harmonizome dataset GeneSigDB Published Gene Signatures

Study: PMID:17210682
Link: http://genesigdb.org/genesigdb/signaturedetail.jsp?signatureId=17210682-Table2c
Set type: PubMedID
Association: gene-PubMedID associations by PubMedID of publication reporting gene signature
Measurement: association by data aggregation

Genes (60):
TFG, UQCRC1, PPP2R1A, MC4R, GSTM1, DYNLL1, PSMD14, PSME2, NFE2L2, PRMT1, YWHAG, OAZ1, PSME1, PSMC4, ZNF37A, PSMB4, PSMD8, STAP2, GABBR1, TCF3, PRDX2, RFWD3, SLIRP, AP2S1, MRPL37,
SNRPD2, NIFK, ADAR, PMF1, FTCD, MAP3K8, SSBP1, EIF2AK2, CCT7, PDCD11, H2AZ1, ELOB, NRBP1, POLR2I, CDCA3, MARS1, PPIB, NOMO1, PPM1G, KRT85, CXCL8, SLC36A1, TLE1, LRRC41, COLEC10,
NEB, PSMA6, OLA1, ICAM1, PDCD5, USP9X, TPM3, KHSRP, ATP5MF, CLIC1
